GO term: DNA-7-methylguanine glycosylase activity
Species: Escherichia coli K-12
Database: Gene Ontology annotations
Description: Catalysis of the reaction: DNA containing 7-methylguanine + H2O = DNA with abasic site + 7-methylguanine. This reaction is the hydrolysis of DNA by cleavage of the N-C1' glycosidic bond between the damaged DNA 7-methylguanine and the deoxyribose sugar to remove the 7-methylguanine, leaving an abasic site.
Identifier: GO:0043916
Parent terms: is a alkylbase DNA N-glycosylase activity
Aspect: molecular function
Evidence codes: IBA biological aspect of ancestor

Genes annotated directly (1):
- alkA (DNA-3-methyladenine glycosylase 2): enables, IBA
